Therapeutic Target Database, successful target

Drugs by highest clinical status
Approved: Finasteride (inhibitor)
Investigative: 4-(4-phenoxybenzoyl)phenylacetic acid (inhibitor); 3-[4-(4-phenoxybenzoyl)phenyl]propanoic acid (inhibitor); 4-[4-(benzylamino)benzoyl]benzoic acid (inhibitor); 4-[4-(benzoylamino)benzoyl]benzoic acid (inhibitor); 4-[3-(benzyloxy)benzoyl]benzoic acid (inhibitor); 4-[4-benzyloxy)benzoyl]benzoic acid (inhibitor); 4-[4-(benzhydryloxy)benzoyl]benzoic acid (inhibitor); (3-methyl-4-(4-phenoxybenzoyl)phenyl)acetic acid (inhibitor); (3-fluoro-4-(4-phenoxybenzoyl)phenyl)acetic acid (inhibitor); {4-[4-(4-bromophenoxy)benzoyl]phenyl}acetic acid (inhibitor); (E)-3-(4-(4-phenoxybenzoyl)phenyl)acrylic acid (inhibitor); 4,4'-dihydroxyoctafluoroazobenzene (inhibitor); 4-(4-phenoxybenzoyl)benzoic acid (inhibitor); GP515 (inhibitor); 2,3,5,6-Tetrafluoro-4-pentafluorophenylazo-phenol (inhibitor)

Function: Converts testosterone (T) into 5-alpha- dihydrotestosterone (DHT) and progesterone or corticosterone into their corresponding 5-alpha-3-oxosteroids. It plays a central role in sexual differentiation and androgen physiology.
EC number: EC 1.3.1.22
Class: CH-CH donor oxidoreductase
Synonyms: Type 2 steroid 5alpha-reductase (5alpha-R); SRD5A2; SR type 2; 5-alpha reductase 2; 5 alpha-SR2
Gene: SRD5A2
Target: Steroid 5-alpha-reductase 2 (SRD5A2)
